GO term: positive regulation of intracellular estrogen receptor signaling pathway
Species: Gallus gallus
Database: Gene Ontology annotations
Description: Any process that activates or increases the frequency, rate or extent of the activity of an intracellular estrogen receptor signaling pathway.
Identifier: GO:0033148
Parent terms: is a positive regulation of intracellular steroid hormone receptor signaling pathway; is a regulation of intracellular estrogen receptor signaling pathway
Regulates: positively regulates estrogen receptor signaling pathway
Aspect: biological process
Evidence codes: IEA electronic annotation

Genes annotated directly: involved in, IEA (4):
- FOXA1 (forkhead box A1)
- PAK1 (p21 (RAC1) activated kinase 1)
- WBP2 (WW domain binding protein 2)
- KMT2D (lysine methyltransferase 2D)
